# respiratory electron transport chain

Organism: Danio rerio
Source: Gene Ontology annotations
Aspect: biological process
Evidence codes: IBA biological aspect of ancestor; IEA electronic annotation; IGI genetic interaction; IMP mutant phenotype

A process in which a series of electron carriers operate together to transfer electrons from donors such as NADH and FADH2 to any of several different terminal electron acceptors to generate a transmembrane electrochemical gradient.

Genes annotated directly (5):
- gba1 (glucosylceramidase beta 1): acts upstream of or within, IGI with ZFIN:ZDB-GENO-240717-4 PMID:36951087; IMP PMID:36951087
- mt-co1 (cytochrome c oxidase I, mitochondrial): involved in, IBA
- ndufs4 (NADH:ubiquinone oxidoreductase subunit S4): involved in, IBA
- sdhb (succinate dehydrogenase complex, subunit B, iron sulfur (Ip)): involved in, IBA
- smpd1 (sphingomyelin phosphodiesterase 1): acts upstream of or within, IGI with ZFIN:ZDB-GENO-240717-4 PMID:36951087; IMP PMID:36951087

Genes annotated directly: involved in, IEA (4):
- aifm2 (AIF family member 2, ferroptosis suppressor)
- pm20d1.1 (peptidase M20 domain containing 1, tandem duplicate 1)
- mt-co3 (cytochrome c oxidase III, mitochondrial)
- pm20d1.2 (peptidase M20 domain containing 1, tandem duplicate 2)

Further genes annotated to more specific terms (30):
- cox4i1l (cytochrome c oxidase subunit 4I1, like)
- cox5ab (cytochrome c oxidase subunit 5Ab)
- cox5bb (cytochrome c oxidase subunit 5Bb)
- cox6c (cytochrome c oxidase subunit 6C)
- cox7a1 (cytochrome c oxidase subunit 7A1)
- cox7a2b (cytochrome c oxidase subunit 7A2b)
- cox7a2l (cytochrome c oxidase subunit 7A2 like)
- cox8a (cytochrome c oxidase subunit 8A)
- cox8b (cytochrome c oxidase subunit 8B)
- cycsb (cytochrome c, somatic b)
- mt-nd1 (NADH dehydrogenase 1, mitochondrial)
- mt-nd2 (NADH dehydrogenase 2, mitochondrial)
- mt-nd3 (NADH dehydrogenase 3, mitochondrial)
- mt-nd4 (NADH dehydrogenase 4, mitochondrial)
- mt-nd5 (NADH dehydrogenase 5, mitochondrial)
- ndufs2 (NADH:ubiquinone oxidoreductase core subunit S2)
- ndufs8b (NADH:ubiquinone oxidoreductase core subunit S8b)
- ndufv3 (NADH:ubiquinone oxidoreductase subunit V3)
- ppargc1a (peroxisome proliferator-activated receptor gamma, coactivator 1 alpha)
- sdha (succinate dehydrogenase complex, subunit A, flavoprotein (Fp))
- sdhaf2 (succinate dehydrogenase complex assembly factor 2)
- sdhc (succinate dehydrogenase complex, subunit C, integral membrane protein)
- sdhda (succinate dehydrogenase complex, subunit D, integral membrane protein a)
- sdhdb (succinate dehydrogenase complex, subunit D, integral membrane protein b)
- si:ch211-226l4.6 (si:ch211-226l4.6)
- si:dkey-85n7.8 (si:dkey-85n7.8)
- uqcc3 (ubiquinol-cytochrome c reductase complex assembly factor 3)
- uqcr10 (ubiquinol-cytochrome c reductase, complex III subunit X)
- uqcr11 (ubiquinol-cytochrome c reductase, complex III subunit XI)
- uqcrq (ubiquinol-cytochrome c reductase, complex III subunit VII)

Identifier: GO:0022904
Synonyms: electron transfer
Parent terms: is a electron transport chain; part of cellular respiration
Child terms with annotated genes: aerobic electron transport chain (31); ATP synthesis coupled electron transport (31)
